Dbf4-dependent cdc7 kinase complex (DDK)
Drosophila melanogaster, FlyBase gene groups

Identifier: FBgg0002115

Members (2):
- Cdc7 (Cdc7 kinase)
- chif (chiffon)
